Organism: Homo sapiens
Source: DisGeNET, curated associations
Class: Disease or Syndrome

Associated genes (10):
- BCHE (butyrylcholinesterase): score 0.30; CTD; 1 papers
- BDNF (brain derived neurotrophic factor): score 0.30; CTD; 1 papers
- CYP2D6 (cytochrome P450 family 2 subfamily D member 6 (gene/pseudogene)): score 0.30; CTD; 1 papers
- HBEGF (heparin binding EGF like growth factor): score 0.30; CTD; 1 papers
- FGF2 (fibroblast growth factor 2): score 0.30; CTD; 1 papers
- NGF (nerve growth factor): score 0.30; CTD; 1 papers
- NTF3 (neurotrophin 3): score 0.30; CTD; 1 papers
- OXT (oxytocin/neurophysin I prepropeptide): score 0.30; CTD; 2 papers
- POMC (proopiomelanocortin): score 0.30; CTD; 1 papers
- NES (nestin): score 0.30; CTD; 1 papers

Disease: Epilepsy, Tonic-Clonic, Symptomatic
UMLS: C0751119
